Set: PMC4503669-pone.0132767.s006.xlsx-miR-34 Down-Regulated genes-Genes Down-Regulated By miR-34 Over-Expression In HCT116 Cells
Species: Homo sapiens
Database: Enrichr library Rummagene signatures
Study: PMC4503669
Set type: gene sets mined from supplementary tables of open-access papers
Resource: https://rummagene.com/

Labelled down (403):
ABHD17B, ACTR1A, ADAM15, ADK, AEBP2, ANXA10, ANXA11, AP1M1, ARAF, ARHGAP1, ARHGAP11A, ARHGDIB, ARID2, ARL3, ARL8B, ARPP19, ARRDC3, ATF1, ATG12, ATMIN, AUNIP, AXL, B3GALNT1, B4GALT3, BARD1,
BCL2, BIRC5, BMP7, BMP8A, BMP8B, BPNT2, BROX, C2CD5, CABLES2, CALCOCO2, CARHSP1, CASP2, CCDC71, CCNA2, CD68, CDC23, CDC42EP1, CDC42SE2, CDC45, CDC7, CDCA4, CDCA5, CDCA7, CDK4, CDK6,
CDT1, CENPL, CENPU, CEP152, CEP55, CERS6, CHAF1A, CHD1, CHEK1, CHRNA5, CHST12, CKAP2, COBLL1, COLGALT1, CPOX, CPSF6, CRIP2, CTCFL, CTDSP1, CTDSP2, CTDSPL, CTSB, CYBRD1, CYP1B1, CYREN,
DBR1, DCBLD1, DCLRE1A, DDX10, DEK, DEPDC1B, DGAT1, DHFR, DHFR2, DHRS13, DHX40, DIPK1A, DIPK2A, DNAJB9, DNASE2, DNM1L, DONSON, DPH6, DPYSL4, DRD4, DSCC1, DSN1, DTD2, DTL, DUSP19,
DUT, E2F2, E2F3, E2F5, E2F8, EID1, EIF2S2, ELAVL1, ELFN2, ERLIN1, EVI5L, EXO1, EXOSC6, FAM111A, FAM167A, FAM171A1, FAM204A, FANCC, FANCG, FANCI, FBXO5, FEM1A, FEN1, FERMT2, FICD,
FLOT2, FNDC3B, FOSL1, FOXN2, FOXN3, FUBP1, GCH1, GINM1, GINS2, GINS3, GINS4, GK5, GLRX5, GMEB1, GMNN, GNA12, GNB1L, GNPDA1, GOLPH3L, GORASP2, GRN, GTSE1, H2AC4, H2AC8, H2AZ2,
HASPIN, HDAC1, HECTD3, HELLS, HMGB2, HMMR, HNRNPH2, HP1BP3, HSD17B6, HYPK, ID1, ID3, IGSF3, IL17RB, IMPDH1, IRX3, ISY1, ISY1-RAB43, JADE2, JPH1, JPT1, KCNMB4, KCTD6, KIF11, KIF15,
KLF4, KLHDC3, KLHL23, L2HGDH, LARP1B, LBR, LHX2, LLPH, LMAN2L, LPAR1, LPAR3, LPGAT1, LRP3, LRRC26, LRRC8A, LRRC8C, LRRC8D, LXN, LYPD6, MAOA, MAP2K1, MAP3K20, MAPK1IP1L, MAPT, MASTL,
MBD3, MBTD1, MCM10, MCM2, MCM3, MCMBP, MDM4, MED16, MET, METAP1, MEX3C, MIS12, MKX, MPP2, MPV17L2, MSTO1, MTDH, MTMR9, MYB, NAA60, NAGPA, NAPEPLD, NDC1, NEK7, NETO2,
NFYC, NIBAN1, NKD2, NKX3-1, NOL9, NQO1, NR1D2, NUMBL, NUP210, OBI1, OGFRL1, ORC1, P3H2, PABIR2, PALLD, PBK, PCGF2, PCOLCE2, PCYOX1, PEA15, PEF1, PGAP4, PGRMC2, PHF19, PIGC,
PKN2, PKP4, PLEKHA1, PLIN5, PLOD1, POFUT4, POLDIP2, POLQ, POM121, POM121B, POM121C, PPP1R11, PPP1R9A, PRKCQ, PRNP, PRR11, PSMC3IP, PSMD5, PSME3, PTP4A2, PURB, QDPR, QRFPR, R3HDM1, RAD23B,
RAD51, RAD51AP1, RAD54L, RAP1GAP, RASA2, RAVER2, RBBP5, RBBP7, RBM14, RBM14-RBM4, RBM38, RBPMS2, RDH11, REEP3, RFC3, RHEBL1, RHNO1, RHOBTB3, RNF182, RPIA, RRAGC, RRAS, RTL8A, RTL8B, RTL8C,
RTN4R, RUSF1, S100A2, SAC3D1, SACK1D, SAR1A, SCMH1, SCML2, SDAD1, SELENOH, SH3GL1, SHROOM4, SIRT1, SIX5, SLC16A14, SLC25A36, SLC30A3, SLC35G2, SLC38A1, SLC39A8, SLC43A2, SLC44A2, SNRPD3, SP4, SPC24,
SPC25, SPIN4, SRP72, STK16, STK39, STOX1, STRAP, SURF4, SUV39H1, SYT1, TACSTD2, TAF5, TBC1D13, TBC1D2, TEDC1, TESK1, TFDP2, TGIF2, THAP12, THEM6, TICAM2, TIFA, TK1, TLK1, TM9SF3,
TMED7, TMED7-TICAM2, TMEM106A, TMEM109, TMEM165, TMEM200A, TMEM33, TMEM70, TMSB15A, TMUB1, TNFAIP8, TNPO1, TOP3A, TOR1AIP2, TOR2A, TOX2, TRIB3, TSEN15, TSKU, TSPAN14, TTC19, TUBB, TUBGCP4, TWSG1, TXNDC15,
UBE2Q2, UBP1, UBXN2B, UBXN7, ULBP1, ULBP2, ULBP3, UNG, USP1, USP38, USP49, VCL, VHL, VPS26A, VPS26C, VPS4A, WDHD1, WDR76, WSB2, XBP1, ZHX2, ZNF136, ZNF148, ZNF213, ZNF281,
ZNF358, ZNF367, ZNF664
